Organism: Homo sapiens
Source: miEAA, NPInter mature

microRNAs (26):
hsa-miR-4320 hsa-miR-205-5p hsa-miR-3153 hsa-miR-98-5p hsa-miR-541-3p hsa-miR-3179 hsa-miR-557 hsa-miR-519e-3p hsa-miR-29a-3p hsa-miR-182-3p hsa-miR-517c-3p hsa-miR-448 hsa-miR-130a-3p hsa-miR-148b-3p hsa-miR-454-3p hsa-miR-142-3p hsa-miR-3167 hsa-miR-3154 hsa-miR-4458 hsa-miR-148a-3p hsa-miR-4500 hsa-miR-515-3p hsa-miR-876-3p hsa-miR-589-3p hsa-miR-152-3p
hsa-miR-544b

microRNA set: MGLL
